NADPH dehydrogenase (quinone) activity (GO:0008753)
Mus musculus, miEAA, GO Annotations indirect mature

microRNAs (1):
- mmu-miR-124-3p
